Organism: Homo sapiens
Source: Probes & Drugs

Targets (5):
- BCL2 (BCL2 apoptosis regulator): inhibitor; biochemical pActivity 8.85; cellular pActivity 8.22
- BCL2L1 (BCL2 like 1): biochemical pActivity 6.12
- BCL2L2 (BCL2 like 2): biochemical pActivity 6.07
- MCL1 (MCL1 apoptosis regulator, BCL2 family member): biochemical pActivity 5.69
- TMEM97 (transmembrane protein 97): biochemical pActivity 5.83

Compound: A-1211212
